Organism: Caenorhabditis elegans
Source: Gene Ontology annotations
Aspect: biological process
Evidence codes: IGI genetic interaction; IMP mutant phenotype

Genes annotated directly (5):
- apy-1 (Apyrase apy-1): involved in, IMP (happens during WBls:0000023) PMID:18216284
- lap-1 (Leucine aminopeptidase 1): involved in, IMP PMID:11295176
- mek-1 (Dual specificity mitogen-activated protein kinase kinase mek-1): involved in, IGI with vhp-1 PMID:15116070
- rsp-1 (putative splicing factor, arginine/serine-rich 1): involved in, IGI with rsp-2 PMID:10906451
- rsp-2 (putative splicing factor, arginine/serine-rich 2): involved in, IGI with rsp-1 PMID:10906451

Further genes annotated to more specific terms (21):
- arr-1 (Beta-arrestin arr-1)
- clk-1 (NADPH-dependent 3-demethoxyubiquinone 3-hydroxylase, mitochondrial)
- cng-3 (Cyclic nucleotide-binding domain-containing protein)
- grk-2 (G protein-coupled receptor kinase 2)
- hlh-14 (Helix-loop-helix protein 14)
- hpl-1 (Chromobox protein homolog hpl-1)
- hpl-2 (Chromobox protein homolog hpl-2)
- kin-29 (Serine/threonine-protein kinase kin-29)
- lon-1 (Protein lon-1;SCP domain-containing protein)
- mboa-6 (Lysophospholipid acyltransferase 5)
- mca-3 (Calcium-transporting ATPase)
- mcd-1 (Modifier of cell death)
- ncr-1 (NPC intracellular cholesterol transporter 1 homolog 1)
- nhx-2 (Na(+)/H(+) exchanger protein 2)
- pept-1 (Peptide transporter family 1)
- rad-8 (Reticulon-4-interacting protein 1, mitochondrial)
- rbd-1 (RRM domain-containing protein)
- swsn-1 (SANT domain-containing protein;SWI/SNF complex subunit SMARCC2;SWIRM-assoc_1 domain-containing protein)
- tax-4 (Cyclic nucleotide-gated channel)
- trr-1 (Transcription-associated protein 1)
- unc-104 (Kinesin-like protein unc-104)

GO term: regulation of growth rate
Any process that modulates the rate of growth of all or part of an organism.
Identifier: GO:0040009
Parent terms: is a regulation of growth
Child terms with annotated genes: positive regulation of growth rate (21)
